UDP-glucosylation
Sus scrofa, Gene Ontology annotations

The covalent attachment of a UDP-glucose residue to a substrate molecule.

Identifier: GO:0097359
Parent terms: is a UDP-alpha-D-glucose metabolic process
Aspect: biological process
Evidence codes: IEA electronic annotation

Genes annotated directly (2):
- UGGT1 (UDP-glucose glycoprotein glucosyltransferase 1): involved in, IEA
- UGGT2 (UDP-glucose glycoprotein glucosyltransferase 2): involved in, IEA
